Gene list: Tonsil-L2-GC LZ Noproli
Species: Homo sapiens
Database: Enrichr library Azimuth 2023
Set type: marker genes of a cell type
Resource: https://azimuth.hubmapconsortium.org/

Genes (9):
- ASB10 (ankyrin repeat and SOCS box containing 10)
- BCL2A1 (BCL2 related protein A1)
- DUSP2 (dual specificity phosphatase 2)
- EBI3 (Epstein-Barr virus induced 3)
- FABP5 (fatty acid binding protein 5)
- FAM240B (family with sequence similarity 240 member B)
- HSP90AB1 (heat shock protein 90 alpha family class B member 1)
- KRT31 (keratin 31)
- NME1 (NME/NM23 nucleoside diphosphate kinase 1)
